Organism: Macaca mulatta
Source: Gene Ontology annotations
Aspect: molecular function
Evidence codes: IEA electronic annotation

Genes annotated directly: enables, IEA (4):
- PLPP6
- EPHX2 (epoxide hydrolase 2)
- PLPP1
- PLPP3

Further genes annotated to more specific terms (15):
- LPIN1 (lipin 1)
- LPIN2 (lipin 2)
- LPIN3 (lipin 3)
- MIER2 (MIER family member 2)
- PLPP2
- PLPP4
- PLPP5
- PLPP7
- PLPPR1
- PLPPR2
- PLPPR3
- PLPPR4
- PLPPR5
- SGPP1
- SGPP2

GO term: lipid phosphatase activity
Catalysis of the reaction: a phospholipid + H2O = a lipid + phosphate.
Identifier: GO:0042577
Parent terms: is a phosphatase activity
Child terms with annotated genes: phosphatidate phosphatase activity (15); sphingosine-1-phosphate phosphatase activity (6); ceramide-1-phosphate phosphatase activity (2)
